Organism: Homo sapiens
Source: miEAA, NPInter precursor

microRNAs (3):
hsa-mir-148b, hsa-mir-148a, hsa-mir-24-1

microRNA set: LIMD2
